GO term: mRNA metabolic process
Species: Bos taurus
Database: Gene Ontology annotations
Description: The chemical reactions and pathways involving mRNA, messenger RNA, which is responsible for carrying the coded genetic 'message', transcribed from DNA, to sites of protein assembly at the ribosomes.
Identifier: GO:0016071
Synonyms: mRNA metabolism
Parent terms: is a RNA metabolic process
Child terms with annotated genes: mRNA processing (305); mRNA catabolic process (96); histone mRNA metabolic process (14); mRNA transcription (24); mRNA modification (15); mRNA methylguanosine-cap decapping (11)
Aspect: biological process
Further genes annotated only to more specific terms: 412
Evidence codes: IEA electronic annotation; ISS sequence or structural similarity

Genes annotated directly (1):
- FASTKD4 (FASTK mitochondrial RNA regulator 4): involved in, ISS

Genes annotated directly: involved in, IEA (7):
USP25 NCBP1 NCBP2 MAGOH MTREX NUDT12 EIF4A3
